# rs1042838

Organism: Homo sapiens
Source: Harmonizome dataset GeneRIF Biological Term Annotations
Set type: biological term
Association: gene-biological term associations from literature-supported statements describing functions of genes
Measurement: association by literature curation

Genes (7):
- BID (BH3 interacting domain death agonist)
- CASP10 (caspase 10)
- ERCC4 (ERCC excision repair 4, endonuclease catalytic subunit)
- ESR1 (estrogen receptor 1)
- ESR2 (estrogen receptor 2)
- PGR (progesterone receptor)
- TNF (tumor necrosis factor)
